Organism: Danio rerio
Source: Alliance of Genome Resources disease annotations
Evidence codes: IEA electronic annotation

Associated genes (1):
- sptssa (serine palmitoyltransferase, small subunit A): implicated via orthology, IEA based on SPTSSA (Hsa)

Disease: hereditary spastic paraplegia 90A
A hereditary spastic paraplegia characterized by motor impairment and progressive lower limb spasticity that has material basis in heterozygous mutation in the SPTSSA gene on chromosome 14q13.1.
Identifier: DOID:0070459
Synonyms: autosomal dominant spastic paraplegia 90A; SPG90A
Parent terms: is a autosomal dominant disease; is a hereditary spastic paraplegia
